# Des-AA1,2,4,13-[D-Trp8]SRIF

Organism: Homo sapiens
Source: Probes & Drugs

Targets (5):
- SSTR1 (somatostatin receptor 1): biochemical pActivity 6.95
- SSTR3 (somatostatin receptor 3): biochemical pActivity 7.96
- SSTR5 (somatostatin receptor 5): biochemical pActivity 8.02
- SSTR4 (somatostatin receptor 4): biochemical pActivity 8.85
- SSTR2 (somatostatin receptor 2): biochemical pActivity 8.3
